# increased cellular dTTP level

Organism: Schizosaccharomyces pombe
Source: PomBase single-locus phenotype annotations

A cell phenotype observed in the vegetative growth phase of the life cycle in which the amount of dTTP measured in a cell is higher than normal.

Genes whose perturbation gives this phenotype (1):
- iec1 (Ino80 complex subunit Iec1): iec1delta (deletion, Substance quantification) PMID:19933844

Identifier: FYPO:0002633
Synonyms: increased cellular dTTP level during vegetative growth
Parent terms: is a increased level of substance in cell during vegetative growth
